cullin
Homo sapiens, Harmonizome dataset GeneRIF Biological Term Annotations

Set type: biological term
Association: gene-biological term associations from literature-supported statements describing functions of genes
Measurement: association by literature curation

Genes (50):
AMBRA1, ANAPC11, ANAPC2, APOBEC3G, ASB9, BTRC, CAND1, CCDC8, COMMD1, COP1, COPS8, CUL1, CUL2, CUL3, CUL4A, CUL4B, CUL5, CUL7, DCUN1D1, DDB1, DET1, DLC1, DTL, ELOB, ELOC,
ERCC8, ESR1, FBXO11, FBXW5, GSN, ITGA3, JUN, KDM1A, KEAP1, NCOA3, NEDD8, NFE2L2, NUAK1, OBSL1, PLK1, PPP1R12A, PRDX3, RB1, RBX1, SENP8, SKP1, TGFB1, TP53, UBE2M, UBE3A
